GO term: establishment or maintenance of cell type involved in phenotypic switching
Species: Candida albicans SC5314
Database: Gene Ontology annotations
Description: A cellular process of the specification, formation or maintenance of an alternative cell type, occurring as part of the process of phenotypic switching. Phenotypic switching begins with changes in cell morphology and altered gene expression patterns and ends when the morphology of a population of cells has reverted back to the default state, accompanied by altered expression patterns.
Identifier: GO:0044663
Parent terms: is a cellular process; part of phenotypic switching
Aspect: biological process
Evidence codes: IMP mutant phenotype

Genes annotated directly (1):
- WOR3 (Wor3p): acts upstream of or within, IMP PMID:23610392
